# baf-type complex

Organism: Homo sapiens
Source: Harmonizome dataset GO Cellular Component Annotations
Set type: cellular component
Association: gene-cellular component associations from curated gene annotations
Measurement: association by literature curation

A SWI/SNF-type complex that contains a subunit from the BAF (Brahma-Associated Factor) family. (Gene Ontology, GO_0090544)

Genes (20):
- SS18L1 (SS18L1 subunit of BAF chromatin remodeling complex)
- NCR1 (natural cytotoxicity triggering receptor 1)
- DPF3 (double PHD fingers 3)
- SMARCA2 (SWI/SNF related BAF chromatin remodeling complex subunit ATPase 2)
- SS18 (SS18 subunit of BAF chromatin remodeling complex)
- SMARCD2 (SWI/SNF related BAF chromatin remodeling complex subunit D2)
- SMARCC1 (SWI/SNF related BAF chromatin remodeling complex subunit C1)
- PHF10 (PHD finger protein 10)
- SMARCE1 (SWI/SNF related BAF chromatin remodeling complex subunit E1)
- RB1 (RB transcriptional corepressor 1)
- ACTL6B (actin like 6B)
- SMARCB1 (SWI/SNF related BAF chromatin remodeling complex subunit B1)
- ARID1A (AT-rich interaction domain 1A)
- SMARCD3 (SWI/SNF related BAF chromatin remodeling complex subunit D3)
- SMARCC2 (SWI/SNF related BAF chromatin remodeling complex subunit C2)
- DPF1 (double PHD fingers 1)
- ARID1B (AT-rich interaction domain 1B)
- SMARCD1 (SWI/SNF related BAF chromatin remodeling complex subunit D1)
- SMARCA4 (SWI/SNF related BAF chromatin remodeling complex subunit ATPase 4)
- ACTL6A (actin like 6A)

Link: http://amigo.geneontology.org/amigo/term/GO:0090544
